hereditary Wilms' tumor
Homo sapiens, Alliance of Genome Resources disease annotations

A nephroblastoma that results in either bilateral disease or a family history of Wilms' tumour.

Identifier: DOID:5183
Synonyms: hereditary Wilms' tumour; WT1
Parent terms: is a nephroblastoma
Evidence codes: IAGP association of genotype and phenotype

Associated genes (1):
- TRIM28 (tripartite motif containing 28): implicated, IAGP
